congenital hemolytic anemia
Homo sapiens, Rat Genome Database disease ontology annotations

Hemolytic anemia due to various intrinsic defects of the erythrocyte.

Identifier: DOID:589
Synonyms: ANEMIA, NEONATAL HEMOLYTIC, FATAL AND NEAR-FATAL; congenital hemolytic anaemia; congenital hemolytic anemias; FAMILIAL HEMOLYTIC ANEMIA; hereditary hemolytic anaemia; Hereditary Hemolytic Anemia
Parent terms: is a physical disorder; is a hemolytic anemia
Child terms with annotated genes: overhydrated hereditary stomatocytosis (1); dehydrated hereditary stomatocytosis (2); X-linked congenital hemolytic anemia (1); hereditary spherocytosis (15); congenital dyserythropoietic anemia (17); hereditary elliptocytosis (6); hemoglobinopathy (182); congenital nonspherocytic hemolytic anemia (19); glucosephosphate dehydrogenase deficiency (7); Rh-Null Disease, Amorph Type (1)
Evidence codes: EXP inferred from experiment; IAGP association of genotype and phenotype; IEP expression pattern; ISO sequence orthology

Genes annotated directly (6):
- GPI (glucose-6-phosphate isomerase): IAGP PMID:8499925; IAGP PMID:9856489
- GSR (glutathione-disulfide reductase): IEP PMID:947404
- HBB (hemoglobin subunit beta): IAGP from ClinVar; IAGP PMID:1520632; IAGP from ClinVar PMID:16790675; 3 more
- RHCE (Rh blood group CcEe antigens): EXP from CTD PMID:9657769
- RHD (Rh blood group D antigen): EXP from CTD PMID:9657769
- SLC4A1 (solute carrier family 4 member 1 (Diego blood group)): IAGP PMID:16227998; ISO PMID:8841202

Further genes annotated to more specific terms (218):
AARS2, ABCC6, ACKR1, ACTA1, ADAMTS3, ADD2, AK1, ALAD, ALB, AMMECR1, ANK1, APOB, APOE, ARID1A, ARID1B, ARSL, ASCC1, ATP11C, ATRX, BCL11A, C3, CACNA1H, CAD, CALCRL, CASK,
CBL, CCBE1, CD36, CD40LG, CDAN1, CDC42, CDIN1, CFB, CFTR, CHRNA1, CLN5, COL1A1, COX4I2, CTSA, CTTN, CYB5A, CYB5R3, CYP1A2, CYP2C19, DHCR24, DHODH, DIAPH3, DNAH14, EHBP1L1, EPB41,
EPB42, EPHB4, EPO, F2, F3, FEN1, FLT4, FLVCR1, FOXC2, FOXP3, FZD6, G6PD, GALNT14, GATA1, GBA1, GCDH, GCH1, GCLC, GH1, GLDN, GPX1, GSS, GSTM1, GSTT1, GUSB,
HAGH, HAMP, HBA1, HBA2, HBD, HBE1, HBG1, HBG2, HBS1L, HFE, HK1, HLA-DQB1, HMBS, HMOX1, HP, IFNG, IGFBP3, IL10, IL1A, IL1B, IL5, IL6, INS, IRAK4, KCNN4,
KIF19, KIF23, KLF1, LARS2, LBR, LCN2, LOC106099062, LOC106099063, LOC107133510, LOC109951029, LOC110006319, LOC130005080, LOC130005082, LOC130005096, LOC130005102, LOC130005107, LOC130005109, LOC130005111, LOC130005114, LOC130005119, LOC130005124, LOC130005126, LOC130005129, LOC130005134, LOC130005140,
LOC130005142, LOC130005154, LOC130005155, LOC130005158, LOC130005160, LOC130005166, LOC130005176, LOC130005178, LOC130005180, LOC130005181, LOC130063673, LPIN2, LZTR1, MAN2A1, MBL2, MDFIC, MDM2, MGAT2, MOCS3, MPDU1, MTHFR, MYBPHL, MYO18A, MYOM1, MYRF,
NEB, NEU1, NFE2L2, NKX2-5, NOS3, NOTCH2, NPPB, NSD1, NT5C3A, NTRK1, PAFAH1B1, PDE9A, PECAM1, PGF, PIEZO1, PJVK, PKLR, PON1, PPP1R15A, PRKAR1A, PRPF19, PTPN11, RACGAP1, RAPSN, RHAG,
RIT1, RNF213, ROCK2, RYR1, RYR3, SEC23B, SELP, SERPINA11, SERPINF1, SFTPA1, SHOC2, SLC12A1, SLC17A5, SLC26A3, SLC7A7, SMARCB1, SOS1, SPTA1, SPTB, SUFU, SVOPL, SZT2, TBX1, TERT, TFR2,
TFRC, TGFB1, THSD1, TK2, TNF, TNNT2, TPI1, TRIO, UBE2Q2, UBN1, UMPS, VCAM1, VEGFA, VPS13D, VPS4A, WDR44, ZMIZ1, ZRSR2
